Organism: Arabidopsis thaliana
Source: Gene Ontology annotations
Aspect: biological process
Evidence codes: IBA biological aspect of ancestor; IMP mutant phenotype

Genes annotated directly (6):
- CLUB (CLUB): acts upstream of or within, IMP PMID:20609115
- CSLD5 (cellulose synthase-like D5): acts upstream of or within, IMP PMID:27354558
- EXO70A1 (exocyst subunit exo70 family protein A1): acts upstream of or within, IMP PMID:20870962
- NEDD1 (Transducin/WD40 repeat-like superfamily protein): acts upstream of or within, IMP PMID:19383896 | involved in, IBA
- TRS120 (TRS120): acts upstream of or within, IMP PMID:20713617
- VPS9A (Vacuolar sorting protein 9 (VPS9) domain-containing protein): acts upstream of or within, IMP PMID:18055610

Further genes annotated to more specific terms (9):
AT4G34660, AT5G12150, AT5G19390, DL1, MOR1, PHIP1, REN1, SAR1, VAMP721

GO term: cell plate assembly
The process of assembly, maturation, and growth of the cell plate to the cell periphery in cells that divide by cell plate formation; often involves deposition of cell wall material in and around the phragmoplast.
Identifier: GO:0000919
Parent terms: is a cell cycle process; is a cellular component assembly; part of cytokinesis by cell plate formation
Child terms with annotated genes: cell plate formation involved in plant-type cell wall biogenesis (9)
